lateral element assembly (GO:0051878)
Homo sapiens, miEAA, GO Annotations indirect mature

microRNAs (2):
hsa-miR-124-3p hsa-miR-96-5p
